Organism: Homo sapiens
Source: miEAA, MNDR precursor

microRNAs (416):
hsa-let-7g, hsa-let-7i, hsa-mir-100, hsa-mir-106a, hsa-mir-106b, hsa-mir-107, hsa-mir-10a, hsa-mir-10b, hsa-mir-1179, hsa-mir-1180, hsa-mir-1181, hsa-mir-1183, hsa-mir-1202, hsa-mir-1207, hsa-mir-122, hsa-mir-1224, hsa-mir-1227, hsa-mir-1228, hsa-mir-1229, hsa-mir-1231, hsa-mir-1234, hsa-mir-1236, hsa-mir-1245a, hsa-mir-1245b, hsa-mir-1246,
hsa-mir-1247, hsa-mir-1249, hsa-mir-1256, hsa-mir-1258, hsa-mir-125a, hsa-mir-126, hsa-mir-1260a, hsa-mir-1266, hsa-mir-127, hsa-mir-1271, hsa-mir-1273c, hsa-mir-1275, hsa-mir-1286, hsa-mir-1287, hsa-mir-129-1, hsa-mir-129-2, hsa-mir-1290, hsa-mir-1293, hsa-mir-1296, hsa-mir-1297, hsa-mir-1299, hsa-mir-1301, hsa-mir-1303, hsa-mir-1305, hsa-mir-130a,
hsa-mir-130b, hsa-mir-132, hsa-mir-1322, hsa-mir-1323, hsa-mir-134, hsa-mir-135b, hsa-mir-136, hsa-mir-137, hsa-mir-139, hsa-mir-140, hsa-mir-141, hsa-mir-142, hsa-mir-143, hsa-mir-144, hsa-mir-145, hsa-mir-1469, hsa-mir-146a, hsa-mir-146b, hsa-mir-1471, hsa-mir-147a, hsa-mir-147b, hsa-mir-148a, hsa-mir-148b, hsa-mir-149, hsa-mir-150,
hsa-mir-151a, hsa-mir-151b, hsa-mir-152, hsa-mir-154, hsa-mir-155, hsa-mir-15a, hsa-mir-15b, hsa-mir-17, hsa-mir-181c, hsa-mir-181d, hsa-mir-182, hsa-mir-1827, hsa-mir-183, hsa-mir-184, hsa-mir-185, hsa-mir-186, hsa-mir-187, hsa-mir-188, hsa-mir-18a, hsa-mir-18b, hsa-mir-1909, hsa-mir-190a, hsa-mir-190b, hsa-mir-191, hsa-mir-1915,
hsa-mir-192, hsa-mir-193a, hsa-mir-193b, hsa-mir-195, hsa-mir-196b, hsa-mir-197, hsa-mir-198, hsa-mir-199b, hsa-mir-19a, hsa-mir-200a, hsa-mir-200b, hsa-mir-200c, hsa-mir-202, hsa-mir-204, hsa-mir-205, hsa-mir-206, hsa-mir-208a, hsa-mir-208b, hsa-mir-20a, hsa-mir-20b, hsa-mir-21, hsa-mir-210, hsa-mir-211, hsa-mir-2110, hsa-mir-212,
hsa-mir-214, hsa-mir-215, hsa-mir-216a, hsa-mir-216b, hsa-mir-217, hsa-mir-22, hsa-mir-221, hsa-mir-222, hsa-mir-223, hsa-mir-224, hsa-mir-2355, hsa-mir-23a, hsa-mir-23b, hsa-mir-25, hsa-mir-26b, hsa-mir-27a, hsa-mir-27b, hsa-mir-28, hsa-mir-2861, hsa-mir-296, hsa-mir-297, hsa-mir-298, hsa-mir-299, hsa-mir-29a, hsa-mir-29b-1,
hsa-mir-29b-2, hsa-mir-29c, hsa-mir-300, hsa-mir-301a, hsa-mir-301b, hsa-mir-302a, hsa-mir-302b, hsa-mir-302c, hsa-mir-302d, hsa-mir-302e, hsa-mir-302f, hsa-mir-30a, hsa-mir-30b, hsa-mir-30d, hsa-mir-30e, hsa-mir-31, hsa-mir-3148, hsa-mir-3151, hsa-mir-3163, hsa-mir-3186, hsa-mir-3196, hsa-mir-32, hsa-mir-320a, hsa-mir-320e, hsa-mir-323a,
hsa-mir-323b, hsa-mir-324, hsa-mir-325, hsa-mir-326, hsa-mir-328, hsa-mir-330, hsa-mir-331, hsa-mir-335, hsa-mir-337, hsa-mir-338, hsa-mir-339, hsa-mir-33a, hsa-mir-33b, hsa-mir-340, hsa-mir-342, hsa-mir-345, hsa-mir-346, hsa-mir-34a, hsa-mir-34b, hsa-mir-34c, hsa-mir-361, hsa-mir-362, hsa-mir-363, hsa-mir-365a, hsa-mir-365b,
hsa-mir-367, hsa-mir-369, hsa-mir-370, hsa-mir-371a, hsa-mir-372, hsa-mir-373, hsa-mir-374a, hsa-mir-374b, hsa-mir-375, hsa-mir-376b, hsa-mir-376c, hsa-mir-377, hsa-mir-378a, hsa-mir-378b, hsa-mir-378c, hsa-mir-378e, hsa-mir-378f, hsa-mir-378g, hsa-mir-378h, hsa-mir-378i, hsa-mir-379, hsa-mir-381, hsa-mir-382, hsa-mir-383, hsa-mir-384,
hsa-mir-3940, hsa-mir-409, hsa-mir-410, hsa-mir-411, hsa-mir-421, hsa-mir-422a, hsa-mir-423, hsa-mir-424, hsa-mir-425, hsa-mir-4257, hsa-mir-429, hsa-mir-4306, hsa-mir-431, hsa-mir-432, hsa-mir-433, hsa-mir-448, hsa-mir-449a, hsa-mir-449b, hsa-mir-449c, hsa-mir-450b, hsa-mir-451a, hsa-mir-451b, hsa-mir-452, hsa-mir-454, hsa-mir-455,
hsa-mir-483, hsa-mir-484, hsa-mir-485, hsa-mir-487a, hsa-mir-487b, hsa-mir-488, hsa-mir-489, hsa-mir-490, hsa-mir-491, hsa-mir-492, hsa-mir-493, hsa-mir-494, hsa-mir-495, hsa-mir-497, hsa-mir-498, hsa-mir-499a, hsa-mir-499b, hsa-mir-500a, hsa-mir-500b, hsa-mir-501, hsa-mir-502, hsa-mir-503, hsa-mir-504, hsa-mir-505, hsa-mir-506,
hsa-mir-507, hsa-mir-508, hsa-mir-510, hsa-mir-511, hsa-mir-513b, hsa-mir-513c, hsa-mir-517a, hsa-mir-517c, hsa-mir-518b, hsa-mir-518c, hsa-mir-518e, hsa-mir-518f, hsa-mir-519b, hsa-mir-519c, hsa-mir-519d, hsa-mir-519e, hsa-mir-520a, hsa-mir-520b, hsa-mir-520c, hsa-mir-520d, hsa-mir-520e, hsa-mir-520f, hsa-mir-520g, hsa-mir-520h, hsa-mir-522,
hsa-mir-523, hsa-mir-524, hsa-mir-525, hsa-mir-526b, hsa-mir-527, hsa-mir-532, hsa-mir-539, hsa-mir-542, hsa-mir-544a, hsa-mir-544b, hsa-mir-545, hsa-mir-548b, hsa-mir-548c, hsa-mir-551a, hsa-mir-552, hsa-mir-557, hsa-mir-561, hsa-mir-564, hsa-mir-567, hsa-mir-569, hsa-mir-570, hsa-mir-571, hsa-mir-572, hsa-mir-574, hsa-mir-575,
hsa-mir-577, hsa-mir-582, hsa-mir-583, hsa-mir-584, hsa-mir-589, hsa-mir-590, hsa-mir-591, hsa-mir-592, hsa-mir-593, hsa-mir-595, hsa-mir-596, hsa-mir-598, hsa-mir-599, hsa-mir-600, hsa-mir-601, hsa-mir-602, hsa-mir-603, hsa-mir-605, hsa-mir-608, hsa-mir-610, hsa-mir-611, hsa-mir-612, hsa-mir-614, hsa-mir-615, hsa-mir-616,
hsa-mir-617, hsa-mir-619, hsa-mir-621, hsa-mir-622, hsa-mir-624, hsa-mir-625, hsa-mir-627, hsa-mir-628, hsa-mir-629, hsa-mir-630, hsa-mir-632, hsa-mir-633, hsa-mir-635, hsa-mir-636, hsa-mir-637, hsa-mir-638, hsa-mir-640, hsa-mir-641, hsa-mir-642a, hsa-mir-642b, hsa-mir-646, hsa-mir-647, hsa-mir-648, hsa-mir-650, hsa-mir-652,
hsa-mir-654, hsa-mir-655, hsa-mir-657, hsa-mir-658, hsa-mir-659, hsa-mir-660, hsa-mir-661, hsa-mir-662, hsa-mir-663a, hsa-mir-663b, hsa-mir-668, hsa-mir-671, hsa-mir-675, hsa-mir-708, hsa-mir-711, hsa-mir-718, hsa-mir-744, hsa-mir-758, hsa-mir-760, hsa-mir-765, hsa-mir-766, hsa-mir-767, hsa-mir-769, hsa-mir-873, hsa-mir-874,
hsa-mir-885, hsa-mir-922, hsa-mir-92a-1, hsa-mir-92a-2, hsa-mir-92b, hsa-mir-93, hsa-mir-933, hsa-mir-935, hsa-mir-938, hsa-mir-942, hsa-mir-944, hsa-mir-95, hsa-mir-96, hsa-mir-98, hsa-mir-99a, hsa-mir-99b

microRNA set: Scleroderma systemic
